Signaling by Robo receptor
Homo sapiens, Harmonizome dataset Reactome Pathways 2014

Link: http://www.reactome.org/PathwayBrowser/#/R-HSA-376176
Set type: pathway

Genes (32):
ABL1, ABL2, ARHGAP39, CAP1, CAP2, CDC42, CLASP1, CLASP2, ENAH, EVL, GPC1, NCK1, NCK2, PAK1, PAK2, PAK3, PAK4, PAK5, PAK6, PFN1, PFN2, RAC1, ROBO1, ROBO2, ROBO3,
SLIT2, SOS1, SOS2, SRGAP1, SRGAP2, SRGAP3, VASP
